# cysteine-tRNA ligase activity

Organism: Dictyostelium discoideum
Source: Gene Ontology annotations
Aspect: molecular function
Evidence codes: IBA biological aspect of ancestor; IEA electronic annotation; ISS sequence or structural similarity

Catalysis of the reaction: ATP + L-cysteine + tRNA(Cys) = AMP + diphosphate + L-cysteinyl-tRNA(Cys).

Genes annotated directly (2):
- mcysS (cysteine-tRNA ligase): enables, IEA; ISS; IBA
- cysS (cysteine-tRNA ligase): enables, IEA; ISS; IBA

Identifier: GO:0004817
Synonyms: cysteinyl-tRNA synthetase activity
Parent terms: is a aminoacyl-tRNA ligase activity
